GO term: galactosylceramidase activity
Species: Canis lupus familiaris
Database: Gene Ontology annotations
Description: Catalysis of the reaction: D-galactosyl-N-acylsphingosine + H2O = D-galactose + N-acylsphingosine.
Identifier: GO:0004336
Parent terms: is a glycosylceramidase activity
Aspect: molecular function
Evidence codes: EXP inferred from experiment; IBA biological aspect of ancestor; IEA electronic annotation; ISS sequence or structural similarity

Genes annotated directly (1):
- GALC (galactosylceramidase): enables, EXP PMID:8661004; IEA; ISS; IBA

Genes annotated directly: enables, IEA (4):
GBA1, LCTL, GBA3, GBA2
